Disease: retinitis pigmentosa 105
Species: Homo sapiens
Database: Rat Genome Database disease ontology annotations
Description: A retinitis pigmentosa that is charaterized by onset of night blindness and/or loss of peripheral vision in adolescence and that has material basis in heterozygous mutation in the RNU6-8 gene on chromosome 14q12.
Identifier: DOID:0051096
Parent terms: is a autosomal dominant disease; is a retinitis pigmentosa
Evidence codes: IAGP association of genotype and phenotype

Genes annotated directly (1):
- RNU6-8 (RNA, U6 small nuclear 8): IAGP from ClinVar; IAGP from OMIM
